Organism: Xenopus laevis
Source: Alliance of Genome Resources disease annotations
Evidence codes: IEA electronic annotation

Associated genes (2):
- gdi1.L (GDP dissociation inhibitor 1 L homeolog): implicated via orthology, IEA based on GDI1 (Hsa)
- gdi1.S (GDP dissociation inhibitor 1 S homeolog): implicated via orthology, IEA based on GDI1 (Hsa)

Disease: non-syndromic X-linked intellectual disability 41
A non-syndromic X-linked intellectual disability characterized by mild to moderate intellectual disability that has material basis in heterozygous mutation in the GDI1 gene on chromosome Xq28.
Identifier: DOID:0112058
Synonyms: INTELLECTUAL DISABILITY, X-LINKED 41; MRX41; MRX48; XLID41; X-linked intellectual developmental disorder 41; X-linked mental retardation 41
Parent terms: is a non-syndromic X-linked intellectual disability; is a X-linked dominant disease
